Organism: Gallus gallus
Source: Gene Ontology annotations
Aspect: biological process
Evidence codes: IEA electronic annotation

Genes annotated directly (1):
- OTC: involved in, IEA

GO term: ornithine metabolic process
The chemical reactions and pathways involving ornithine, an amino acid only rarely found in proteins, but which is important in living organisms as an intermediate in the reactions of the urea cycle and in arginine biosynthesis.
Identifier: GO:0006591
Synonyms: ornithine metabolism
Parent terms: is a non-proteinogenic amino acid metabolic process
Child terms with annotated genes: L-ornithine catabolic process (1)
